Gene list: GOBP_ACYL_COA_METABOLIC_PROCESS
Species: Mus musculus
Database: MSigDB 2026.2.Mm, GO biological process
Description: acyl-CoA metabolic process
Exact source: GO:0006637

Members (107):
Dip2a, Pdha1, Dld, Far2, Hmgcl, Acsl6, Bckdk, Acss1, Nudt19, Acot11, Csl, Hsd17b4, Abcd1, Acot6, Pdhx, Elovl4, Gm4952, Pdpr, Acnat2, Ehhadh, Acsl5, Nudt7, Acsl3, Ogdh, Mlycd,
Mpc2, Acsl1, Acot10, Dgat2, Pdk4, Fasn, Acsm4, Far1, Pmvk, Hmgcs2, Acot12, Mcee, Pdhb, Elovl7, Acss2, Fitm2, Pdha2, Acot7, Acot2, Acat2, Them5, Dlat, Acaca, Pcca, Pdk2,
Pdp1, Gpat4, Elovl5, Oxct2a, Nme1, Acsm1, Mvk, Acly, Acot5, Gcdh, Pdk3, Acot1, Sirt4, Vdac1, Dlst, Acsm3, Dbt, Mmut, Elovl1, Elovl3, Glyat, Dgat1, Mvd, Hmgcs1, Acot8,
Acot9, Nudt8, Slc27a3, Ppcs, Suclg1, Elovl6, Snca, Acsl4, Suclg2, Pgk1, Ces1d, Acat1, Acsm5, Bckdha, Acot3, Acacb, Sucla2, Acnat1, Acaa2, Acadsb, Acot4, Baat, Hnf4a, Oxsm, Cs,
Tpk1, Bckdhb, Mpc1, Pdk1, Acsm2, Hmgcr, Gpam
